Organism: Candida albicans SC5314
Source: Gene Ontology annotations
Aspect: biological process
Evidence codes: IBA biological aspect of ancestor

Genes annotated directly (1):
- CAALFM_C603290WA (uncharacterized protein): involved in, IBA

GO term: negative regulation of rDNA heterochromatin formation
Any process that decreases the rate, frequency, or extent of ribosomal DNA heterochromatin formation.
Identifier: GO:0061188
Synonyms: negative regulation of ribosomal DNA heterochromatin assembly; negative regulation of ribosomal DNA heterochromatin formation
Parent terms: is a negative regulation of heterochromatin formation; is a regulation of rDNA heterochromatin formation
Regulates: negatively regulates rDNA heterochromatin formation
